Organism: Bos taurus
Source: Gene Ontology annotations
Aspect: molecular function
Evidence codes: IBA biological aspect of ancestor; IEA electronic annotation

Genes annotated directly (3):
- DUS1L: enables, IEA; IBA
- DUS2: enables, IEA
- DUS3L: enables, IEA

GO term: tRNA dihydrouridine synthase activity
Catalysis of the reaction: a 5,6-dihydrouridine in tRNA + NAD(P)+ = a uridine in tRNA + H+ + NAD(P)H.
Identifier: GO:0017150
Parent terms: is a RNA dihydrouridine synthase activity; is a catalytic activity, acting on a tRNA
Child terms with annotated genes: tRNA-dihydrouridine16 synthase activity (1); tRNA-dihydrouridine17 synthase activity (1); tRNA-dihydrouridine20 synthase activity (1); tRNA-dihydrouridine47 synthase activity (1)
